GO term: GABA shunt
Species: Xenopus tropicalis
Database: Gene Ontology annotations
Description: The chemical reactions and pathways resulting in the formation of succinate from L-glutamate via gamma-aminobutyrate (GABA), bypassing two steps of the TCA cycle. It operates through the sequential conversion of glutamate to GABA by glutamate decarboxylase, transamination of GABA to succinic semialdehyde by GABA transaminase, and oxidation of succinic semialdehyde to succinate by succinate semialdehyde dehydrogenase.
Identifier: GO:0006540
Synonyms: 4-aminobutyrate shunt; gamma aminobutyrate shunt; gamma-aminobutyrate shunt; glutamate decarboxylation to succinate
Parent terms: is a succinate metabolic process; is a glutamate metabolic process; is a proteinogenic amino acid metabolic process
Aspect: biological process
Evidence codes: IBA biological aspect of ancestor

Genes annotated directly (1):
- gad2 (glutamate decarboxylase 2): involved in, IBA
